Gene set: HP_TRICHILEMMOMA
Species: Homo sapiens
Database: MSigDB 2026.2.Hs, Human Phenotype Ontology
Description: Trichilemmoma. A benign tumor originating from the outer root sheath of the hair follicle. [HPO_CONTRIBUTOR:UToronto_htrang]
Exact source: HP:0012844

Members (5):
GJB2, GJB6, KLLN, PTEN, SEC23B
